# resolving

Organism: Homo sapiens
Source: Harmonizome dataset GeneRIF Biological Term Annotations
Set type: biological term
Association: gene-biological term associations from literature-supported statements describing functions of genes
Measurement: association by literature curation

Genes (27):
GATA3, POT1, GLRX, TRPM6, CCR5, DDX3X, MMP9, PRDX5, HLA-C, GABRA2, MSRB2, FEN1, PTGS2, HLA-DRB1, ITGB3, MSRA, TFE3, ITGA2, MUS81, F8, PLA2G2A, BLM, DHX36, WRN, PTGER1,
CD44, KIR2DL3
